# ZNF415 (zinc finger protein 415)

Organism: Homo sapiens
Source: ChEA3 tissue library, pancreas
Content: genes co-expressed with the factor in samples of this tissue

Co-expressed genes (300):
APOBEC4, IGLL3P, ENPP5, CPQ, RP11-397J20.1, RPL7L1P10, FFAR3, MTND6P25, RP11-26J3.4, MAP9, LLNLR-285B5.1, WDSUB1, AL355480.3, TCEAL5, CTC-559E9.12, CTC-559E9.13, RAB18, GORASP2, LRTM1, MTND5P30, LMBRD1, UPRT, APOC4, AQP4, TPST1,
ARMCX1, RSPH14, ZNF410, TMPRSS7, JKAMP, TTC8, MTND5P35, SLCO6A1, SERINC4, SPATA7, SEPTIN14P19, METTL14, BMAL1, RP11-863K10.4, ASMT, SARAF, AC008914.1, CTD-3236F5.1, RTP1, PPP3CC, ERICH6, SCN2A, FRG1FP, POLR3F, CTD-2568A17.1,
BBS4, GPX3, ZNF582, EPCAM, MBIP, ENOX1, SEPTIN14P4, GSKIP, CLCN3P1, OSCP1, ADAM5, ANKRA2, TRIM39, VAPA, PLSCR2, C8orf44-SGK3, TMEM117, SNRPN, HNRNPH2, FXYD6, H2BW2, RP11-18B3.2, SERPINB11, ITFG1, GLT8D1,
CTD-3105H18.18, AK3, ABCG5, CCNI, LINGO2, SGCE, DCD, IKZF5, USP30, RUNDC3B, GPR42, RP11-453N18.1, RP11-366M4.11, ISCA1, OAZ2, RP11-306K13.1, TVP23B, TASP1, DGKI, RP11-235P11.1, RP11-111F5.6, JAKMIP2, FAM180B, CNOT7, ATP6AP2,
SP4, ZFP37, MRAP2, STX12, TANK, AZI2, CDKN2AIP, AGA, ZNF287, RFPL3S, LRRC9, KCNIP1, RP11-389C8.1, LRRC55, SLC36A4, RAB1A, RSPH4A, TIMM8AP1, ATP8A2P3, RPS9P1, SERPINI1, PEX12, DYNLT3, SGCZ, ACMSD,
AK7, ANKRD7, ZPBP, RP5-1052I5.2, AP5M1, AC073072.1, PIP4P1, OXSM, ZNF614, RP11-203I2.2, ANP32BP2, TOGARAM1, RBM11, HERPUD1, RNF180, SCOC, AKIRIN1, MGAT4EP, CAPZA2, CHRNA1, PPM1D, PTCHD3P1, RP11-343C2.7, ZNF253, RFK,
CERT1, ZNF211, SNRPGP4, FUCA2, BRINP1, ABHD17B, PCDHB14, TPD52, TMED2, GHSR, RP3-354N19.3, ASZ1, TMEM167B, CCDC126, BSCL2, NGRN, NSG1, MTND5P19, SPOP, CGRRF1, RP13-580B18.1, MTCO3P9, WI2-1896O14.1, ZNF610, C1GALT1,
SAXO2, PTGES3P2, CCDC158, GOLGA7, NKIRAS1, ERP44, ZNF615, FAR2P3, MOCS2, SMARCE1, RP11-29O13.1, NUCB2, YIPF5, ZNF473, TDRD3, SSR1, SDC2, SNX2, QPCT, CFAP47, AC006153.3, RWDD2A, RPL21P54, MOAP1, ZIM2,
RNF114, RP11-490K7.4, LIG4, CTSO, KLKB1, FBXL5, RP11-724O16.1, CTC-412M14.5, RP11-805L22.2, KDM4C, HECTD2, CLU, AC055876.1, ZIK1, RPL30P13, C1orf105, TSPAN13, LL0XNC01-240C2.1, MORF4L1, RAD17P2, SCFD1, DNAI3, HSPD1P10, RTCB, OR51G1,
RP3-415N12.1, DUX4L37, APBB1, GNPDA2, TSPAN3, SRSF12, RAI2, PDCL, RP11-29H23.6, IL6R, FTOP1, NAP1L5, CTA-242H14.1, LAMTOR3, SLC10A7, NLGN1, HTR4, SUMO1P4, OR56A7P, SLC46A3, TMPRSS11D, VN2R19P, RP11-578F21.6, STXBP6, GRK7,
PRKAG1, MEMO1P1, SLC5A8, ZNF603P, CERKL, AL353662.1, KIAA1958, RP11-137P24.5, CNTNAP3P5, AC010878.3, AC009963.3, SUB1P2, MIS12, KCNC2, BNIP3P32, ZSCAN1, KCTD6, RP11-561O4.1, RP11-19P22.6, BRWD1P2, ANGPTL5, PABPC1P7, UBE2D3, TMED10, RP1-199J3.5,
NPM1P49, RPL32P9, RP11-526I8.2, IGBP1P4, RP5-1155K23.4, CLCA3P, YTHDF2, HIGD1A, UBE3AP2, AC108039.3, RP11-222O23.1, RPS18P9, OR10R3P, RP1-276J11.3, ACTR3BP4, KRTAP19-9P, TATDN1P1, CIBAR1, USP9YP26, AC068287.1, SLC71A1, SPANXN1, SCGB1D5P, GHITM, RP11-423E7.1
